# ZNF596 (zinc finger protein 596)

Organism: Homo sapiens
Source: ChEA3 tissue library, muscle
Content: genes co-expressed with the factor in samples of this tissue

Co-expressed genes (300):
MRPS31P4, BMS1P7, BMS1P4, WASHC2EP, RPL23AP53, ZC3H10, RP11-458D21.5, WASHC2FP, RPL23AP34, ZNF969P, LRRC74BNL, RPS4XP16, PLGLB1, MBL1P, PCBP2P1, BMS1P3, RP11-536P16.8, RP11-848P1.9, RPL13AP7, BMS1P2, GPR65, RPL23AP64, ZNF701, ZNF761, RP11-536P16.4,
FER1L5, TMEM191C, CTB-167G5.6, RP11-419C5.2, RHBDL2, CARD14, KCNC2, FAM182B, AC093642.5, UBE2Q2P1, EEF1DP3, SLC25A51, HERC2P4, PDXDC2P, CD33, SLC71A3P, BMS1P8, UBXN8, RP11-529I21.2, RP11-123K3.4, SENP8, RP13-644M16.4, CCDC32, MOCS3, XKR5,
ZNF267, RP11-480I12.9, HMGN2P46, RP11-177B4.1, BMS1P10, ZNF718, AC025335.1, SRP54-AS1, GUSBP2, BMS1, SLC68A1, CLUHP3, METTL6, RP11-467J12.4, RPL13AP6, BMS1P22, CHMP4A, PZP2P, RBMY2CP, RBMY2DP, PRPF18, HNRNPA1P7, ALPP, RP11-526A4.1, DNAAF4,
CATSPERB, BP-21264C1.1, CHRNA5, CH17-472G23.2, CCDC197, NKAPP1, RPL23AP87, CEP164P1, SMG1P6, ZNF23, SYNJ2BP-COX16, RP11-849H4.2, AC005176.2, PKD1L3, CASP8AP2, ZNF845, RP11-756A22.7, AC007969.5, CCDC175, PFN1P6, HNRNPA1L2, ZNF550, RPL13P6, AC108938.5, RP11-206L10.8,
TSTD3P, GOLGA8M, AC243587.1, HMGN2P5, ASRGL1, SIGLEC14, EXO5, VENTX, RP11-17M15.2, RP11-353N4.5, HSD17B13, UGT2B15, SUGT1P3, ERCC4, RP11-113D6.10, UGT2B7, BP-2189O9.2, RP11-27I1.4, CTD-2313N18.7, LMO7DN, ANKRD20A9P, NBPF5P, SPTLC1P1, LASP1NB, TTC6,
RBMY2TP, RPL23AP18, ALKBH6, RP11-322N21.2, AC092835.2, RBMY2EP, GRAMD4P2, NUPR2, DEFB131A, OR5BK1P, RP11-1223D19.1, CCDC196, SHQ1, DNAJB13, SRD5A2, AC009120.3, SMIM31, MKRN3, RPS21P4, FAM91A3P, CD99P1, RP11-145E5.5, AC129778.2, NOL12, ANKRD20A17P,
DEFB109B, PFN1P4, ZC3H12B, KIZ, RP11-345P4.6, MGAM2, RP11-382B18.5, RP4-614O4.11, C3orf85, ACMSD, OR5H5P, SNX18P26, PDZK1P1, ANTXRL, FAM25BP, RP11-885B4.2, RP11-84A14.6, IGHE, CSPG4P3Y, VMA12, CTD-2547E10.6, CSPG4P4Y, PGA4, NME2P1, RP11-55J15.2,
RP11-495P10.10, AC003958.1, KRT41P, ZP3RP, RP5-937E21.8, CYP4A26P, VPS11, TM4SF19, OR4N2, RP4-814D15.2, LINC03124, CYP4F2, PSPC1P1, AC004381.8, ANKRD62P1, GLUD1P6, SIGLEC22P, RP11-295P9.13, CTD-2285G11.1, XX-FW81066F1.2, RP11-508N22.9, UOX, RP11-343C2.7, CR848007.2, C11orf97,
RP11-343C2.9, RP11-294C11.9, LMAN1L, RP11-403I13.4, MRPL35P3, REG3A, ANTXRLP1, AC025263.3, RP11-433C9.3, PPP1R2B, ENPP7P3, LINC00431, TMEM247, ULK4P2, GS1-600G8.4, AC005779.2, PPP1R2, HSFY2, CEACAM20, RP11-697N18.3, RP11-586K12.13, CTC-479C5.6, CTD-2666L21.1, GIMD1, CLEC20A,
TINCR, PFN1P3, WHR1B, PPP1R2P1, DEFT1P2, CPLX3, AC144568.4, MIPEPP3, FAM25A, RNASE2, ATE1OSP, MS4A15, SCAMP1, RP11-15B24.3, DEFB109D, SAA2-SAA4, TMED6, PRIM2, RP11-1223D19.2, BP-2171C21.2, GJA9, RP11-402G3.5, AC010518.2, EEF1DP2, GPAA1P2,
OR4B2P, TCL1B, PSMA2P3, RP11-346J10.2, RNY4P13, RP11-73B2.6, OR7E101P, PLGLB2, RPS11P5, RP3-465N24.5, TPTEP1, RP11-403I13.9, MUC22, LL22NC03-80A10.6, RP11-131M6.1, RP11-104G3.2, MDS2, PARP4P3, ACSM4, RXYLT1, ATXN3L, RP11-686G8.1, PGBD4P3, RP11-630H24.4, IQCH,
FCGR1A, RNASE7, RPL23AP58, HSD3B1, LINC00674, HEATR4, SH2D6, IFITM4P, TEX12, SMURF2P1, PIGL, ZNF737, RNF186, RP11-23J9.7, RP11-262H14.11, GU182353.1, RP11-464D20.2, IFT38, RP11-848G14.2, FAM161B, ESRRAP2, RPS7P11, RP11-299L17.1, ZBTB32, IMPA1P1
